GO term: L-tryptophan 2,3-dioxygenase activity
Species: Caenorhabditis elegans
Database: Gene Ontology annotations
Description: Catalysis of the reaction: L-tryptophan + O2 = N-formyl-L-kynurenine.
Identifier: GO:0004833
Synonyms: indoleamine-pyrrole 2,3-dioxygenase activity; tryptophan 2,3-dioxygenase activity
Parent terms: is a oxidoreductase activity, acting on single donors with incorporation of molecular oxygen, incorporation of two atoms of oxygen
Aspect: molecular function
Evidence codes: EXP inferred from experiment; IBA biological aspect of ancestor; IEA electronic annotation

Genes annotated directly (1):
- tdo-2 (Tryptophan 2,3-dioxygenase): enables, EXP PMID:27995966; IEA; IBA
